Isopentenyl-diphosphate
Homo sapiens, Harmonizome dataset MW Enzyme Metabolite Associations

Link: https://www.kegg.jp/entry/C00129
Set type: metabolite
Association: protein-metabolite associations from low-throughput or high-throughput metabolomics studies
Measurement: association by data aggregation

Genes (8):
FDPS, PDSS1, MVD, IDI1, DHDDS, IDI2, PDSS2, GGPS1
